Regulator (lncRNA or gene): MT1DP (metallothionein 1D, pseudogene)
Species: Homo sapiens
Database: LncTarD

Positively regulated targets (2):
- miR-365: Intervertebral disc degeneration, inflammatory response(+); PMID 33569453
- MT1F (metallothionein 1F): Gastric cancer, cell migration(-);cell invasion(-); PMID 29228617

Negatively regulated targets (1):
- FOXA1 (forkhead box A1): Liver cancer, transcriptional regulation, tumorigenesis(+); PMID 25261601
